anastral spindle assembly (GO:0055048)
Homo sapiens, miEAA, GO Annotations indirect mature

microRNAs (16):
hsa-miR-6760-3p, hsa-miR-211-3p, hsa-miR-335-5p, hsa-miR-6721-5p, hsa-miR-7113-5p, hsa-miR-7112-3p, hsa-miR-7112-5p, hsa-miR-4466, hsa-miR-4767, hsa-miR-6816-3p, hsa-miR-1911-3p, hsa-miR-6753-5p, hsa-miR-1972, hsa-miR-1208, hsa-miR-675-5p, hsa-miR-1252-5p
